HMGA2
Homo sapiens, miEAA, miRTarBase mature

microRNAs (125):
hsa-let-7a-2-3p, hsa-let-7a-5p, hsa-let-7b-5p, hsa-let-7c-3p, hsa-let-7c-5p, hsa-let-7d-5p, hsa-let-7e-5p, hsa-let-7f-5p, hsa-let-7g-3p, hsa-let-7g-5p, hsa-let-7i-5p, hsa-miR-106a-5p, hsa-miR-107, hsa-miR-10a-3p, hsa-miR-1244, hsa-miR-1245b-3p, hsa-miR-1252-3p, hsa-miR-125b-5p, hsa-miR-1296-3p, hsa-miR-1297, hsa-miR-1304-5p, hsa-miR-142-3p, hsa-miR-145-5p, hsa-miR-154-5p, hsa-miR-15a-5p,
hsa-miR-16-1-3p, hsa-miR-16-5p, hsa-miR-17-3p, hsa-miR-181a-5p, hsa-miR-181b-5p, hsa-miR-181c-5p, hsa-miR-181d-5p, hsa-miR-185-5p, hsa-miR-194-5p, hsa-miR-196a-5p, hsa-miR-196b-5p, hsa-miR-19a-5p, hsa-miR-19b-1-5p, hsa-miR-19b-2-5p, hsa-miR-202-3p, hsa-miR-204-5p, hsa-miR-2052, hsa-miR-219a-5p, hsa-miR-222-5p, hsa-miR-23b-3p, hsa-miR-25-3p, hsa-miR-26a-5p, hsa-miR-29b-3p, hsa-miR-30a-3p, hsa-miR-30d-3p,
hsa-miR-30e-3p, hsa-miR-3143, hsa-miR-3191-5p, hsa-miR-3199, hsa-miR-32-5p, hsa-miR-326, hsa-miR-330-5p, hsa-miR-335-3p, hsa-miR-33a-5p, hsa-miR-33b-3p, hsa-miR-33b-5p, hsa-miR-34a-5p, hsa-miR-3529-3p, hsa-miR-363-3p, hsa-miR-365a-5p, hsa-miR-365b-5p, hsa-miR-3662, hsa-miR-367-3p, hsa-miR-3688-3p, hsa-miR-370-3p, hsa-miR-3978, hsa-miR-4257, hsa-miR-4261, hsa-miR-4262, hsa-miR-4418,
hsa-miR-4445-5p, hsa-miR-4450, hsa-miR-4458, hsa-miR-4500, hsa-miR-4720-3p, hsa-miR-4727-3p, hsa-miR-4738-3p, hsa-miR-4775, hsa-miR-4782-3p, hsa-miR-4796-3p, hsa-miR-4804-3p, hsa-miR-485-5p, hsa-miR-490-3p, hsa-miR-490-5p, hsa-miR-491-5p, hsa-miR-493-5p, hsa-miR-495-3p, hsa-miR-5003-3p, hsa-miR-506-5p, hsa-miR-508-3p, hsa-miR-509-3-5p, hsa-miR-509-5p, hsa-miR-518c-5p, hsa-miR-543, hsa-miR-548ah-3p,
hsa-miR-548am-3p, hsa-miR-548ar-3p, hsa-miR-548o-3p, hsa-miR-5681b, hsa-miR-591, hsa-miR-627-3p, hsa-miR-629-3p, hsa-miR-633, hsa-miR-648, hsa-miR-6502-3p, hsa-miR-6760-5p, hsa-miR-6764-3p, hsa-miR-6766-3p, hsa-miR-6824-3p, hsa-miR-6830-3p, hsa-miR-6847-5p, hsa-miR-6857-5p, hsa-miR-6869-5p, hsa-miR-6878-5p, hsa-miR-760, hsa-miR-8052, hsa-miR-892c-5p, hsa-miR-92a-3p, hsa-miR-92b-3p, hsa-miR-98-5p
